phosphatidylinositol-3-phosphate binding
Saccharomyces cerevisiae S288C, Gene Ontology annotations

Binding to phosphatidylinositol-3-phosphate, a derivative of phosphatidylinositol in which the inositol ring is phosphorylated at the 3' position.

Identifier: GO:0032266
Synonyms: phosphatidylinositol 3-phosphate binding; PtdIns-3-P binding
Parent terms: is a phosphatidylinositol phosphate binding
Aspect: molecular function
Evidence codes: IBA biological aspect of ancestor; IDA direct assay; IEA electronic annotation; IMP mutant phenotype; ISS sequence or structural similarity

Genes annotated directly (36):
- PEP7 (phosphatidylinositol-3-phosphate binding protein): enables, IDA PMID:9702203; IEA
- ENT3 (Ent3p): enables, IDA PMID:14630930
- CCZ1 (Ccz1p): enables, IDA PMID:24413168
- ATG27 (Atg27p): enables, IDA PMID:12186856; IBA
- SNX3 (Snx3p): enables, IDA PMID:11557775; IMP PMID:14514667; IEA; IBA
- SPO14 (phospholipase D): enables, IDA PMID:11557775
- VPS5 (sorting nexin 1): enables, IDA PMID:11557775; IEA
- SNX41 (Snx41p): enables, IDA PMID:11557775; IBA
- VPS17 (retromer subunit VPS17): enables, IDA PMID:11557775; IBA; IEA
- SNX4 (Snx4p): enables, IDA PMID:11557775; IDA PMID:12554655; IEA
- ATG20 (Atg20p): enables, IDA PMID:11557775; IDA PMID:12048214; IBA; IEA
- BEM1 (phosphatidylinositol-3-phosphate-binding protein BEM1): enables, IDA PMID:11557775
- MVP1 (Mvp1p): enables, IDA PMID:11557775; IBA
- MSS4 (1-phosphatidylinositol-4-phosphate 5-kinase): enables, IDA PMID:22562153
- RGD1 (GTPase-activating protein RGD1): enables, IDA PMID:18845541; IMP PMID:18845541
- MON1 (guanine nucleotide exchange factor MON1): enables, IDA PMID:24413168
- VPS27 (ESCRT-0 subunit protein VPS27): enables, IDA PMID:9702203; IBA; IEA
- HSV2 (phosphatidylinositol-3,5-bisphosphate binding protein HSV2): enables, IDA PMID:15155809; IDA PMID:22704557; IMP PMID:22704557; IDA PMID:22753491; 2 more
- ATG2 (Atg2p): enables, IDA PMID:27498190; IBA
- PMP3 (Pmp3p): enables, IDA PMID:26303201
- ATG18 (phosphoinositide binding protein ATG18): enables, IDA PMID:15103325; IDA PMID:15155809; IBA
- EGD2 (Egd2p): enables, IDA PMID:16343487
- VAM7 (Vam7p): enables, IDA PMID:11557775; IMP PMID:27365394
- MDM1 (Mdm1p): enables, IDA PMID:11557775
- PIB1 (phosphatidylinositol-3-phosphate-binding ubiquitin-protein ligase): enables, IDA PMID:9702203; IEA
- BEM3 (GTPase-activating protein BEM3): enables, IDA PMID:11557775
- VPS501 (sorting nexin family protein): enables, IDA PMID:11557775; IDA (part of regulation of TORC1 signaling; occurs in vacuolar membrane) PMID:35098628; IEA
- PIB2 (Pib2p): enables, IMP (part of positive regulation of TORC1 signaling; occurs in fungal-type vacuole membrane) PMID:29698392; IEA
- ATG21 (Atg21p): enables, IDA PMID:15155809; IDA PMID:16876790; IBA
- TFB1 (TFIIH/NER complex subunit TFB1): enables, IDA PMID:15909982
- FAB1 (1-phosphatidylinositol-3-phosphate 5-kinase): enables, IDA PMID:9702203; IEA
- CDC33 (translation initiation factor eIF4E): enables, IDA PMID:16343487
- ARC1 (Arc1p): enables, IDA PMID:16343487
- NVJ3 (Nvj3p): enables, ISS PMID:26283797
- VPS36 (ESCRT-II subunit protein VPS36): enables, IEA
- YPT35 (Ypt35p): enables, IDA PMID:11557775; IEA
